# mentum

Organism: Drosophila melanogaster
Source: Alliance of Genome Resources curated wild-type expression

The distal part of the labium originally paired, secondarily fused into one broad plate bearing on its apical margin usually a prementum, and the paired appendages of the labial palp, the glossa and the paraglossa. In the context of Drosophila refers to the adult maxillary structures.

Genes expressed here (1):
- NaCP60E (Na channel protein 60E): (adult stage, immunohistochemistry) PMID:12488978

Identifier: FBbt:00004544
Parent terms: is a sclerite; part of haustellum
